GO0000777 condensed chromosome kinetochore
Homo sapiens, miEAA, miRWalk GO mature

microRNAs (106):
hsa-let-7b-5p, hsa-let-7d-5p, hsa-let-7e, hsa-let-7e-5p, hsa-miR-1-3p, hsa-miR-100-5p, hsa-miR-101-3p, hsa-miR-103a-3p, hsa-miR-106a-5p, hsa-miR-106b-5p, hsa-miR-10a-5p, hsa-miR-1180-3p, hsa-miR-1226-3p, hsa-miR-124-3p, hsa-miR-125a-5p, hsa-miR-1260b, hsa-miR-128-3p, hsa-miR-1301-3p, hsa-miR-130b-3p, hsa-miR-141-3p, hsa-miR-142-3p, hsa-miR-146b-5p, hsa-miR-148b-3p, hsa-miR-149-5p, hsa-miR-151a-3p,
hsa-miR-155-5p, hsa-miR-15b-5p, hsa-miR-16-5p, hsa-miR-17-5p, hsa-miR-181a-5p, hsa-miR-181b-5p, hsa-miR-182-5p, hsa-miR-183-5p, hsa-miR-185-5p, hsa-miR-186-5p, hsa-miR-18a-3p, hsa-miR-192-5p, hsa-miR-193b-3p, hsa-miR-196a-5p, hsa-miR-196b-5p, hsa-miR-19b-3p, hsa-miR-200a-3p, hsa-miR-200b-3p, hsa-miR-200c-3p, hsa-miR-203a-3p, hsa-miR-20a-5p, hsa-miR-21-5p, hsa-miR-210-3p, hsa-miR-215-5p, hsa-miR-218-5p,
hsa-miR-22-3p, hsa-miR-221-3p, hsa-miR-222-3p, hsa-miR-23a-3p, hsa-miR-25-3p, hsa-miR-26a-5p, hsa-miR-26b-5p, hsa-miR-28-5p, hsa-miR-296-3p, hsa-miR-30a-5p, hsa-miR-30c-5p, hsa-mir-31, hsa-miR-31-5p, hsa-miR-3196, hsa-miR-32-5p, hsa-miR-320a-3p, hsa-miR-324-3p, hsa-miR-324-5p, hsa-miR-328-3p, hsa-miR-331-3p, hsa-miR-335-5p, hsa-miR-339-5p, hsa-miR-34a-5p, hsa-miR-361-5p, hsa-miR-373-3p,
hsa-miR-375-3p, hsa-miR-378a-3p, hsa-miR-378a-5p, hsa-miR-421, hsa-miR-423-3p, hsa-miR-423-5p, hsa-miR-425-5p, hsa-miR-429, hsa-miR-450a-1-3p, hsa-miR-484, hsa-miR-505-3p, hsa-miR-542-3p, hsa-miR-615-3p, hsa-miR-652-3p, hsa-miR-671-5p, hsa-miR-7-5p, hsa-miR-708-5p, hsa-miR-744-3p, hsa-miR-744-5p, hsa-miR-769-5p, hsa-miR-877-3p, hsa-miR-877-5p, hsa-miR-9-5p, hsa-miR-92a-1-5p, hsa-miR-92a-3p,
hsa-miR-92b-3p, hsa-miR-92b-5p, hsa-miR-93-3p, hsa-miR-93-5p, hsa-miR-940, hsa-miR-99a-5p
